Organism: Caenorhabditis elegans
Source: WormBase anatomy annotations

Genes expressed here (15):
- ceh-41 (Homeobox domain-containing protein): WBPaper00040986
- lin-14 (Protein lin-14): WBPaper00001137; WBPaper00001468
- W06H8.6 (BHLH domain-containing protein): uncertain, WBPaper00029109
- peb-1 (FLYWCH-type zinc finger-containing protein peb-1): WBPaper00024643
- cye-1 (G1/S-specific cyclin-E): WBPaper00005708
- egl-18 (Putative transcription factor egl-18): WBPaper00042342
- cdh-3 (Cadherin-3): WBPaper00002636
- ceh-13 (Homeobox protein ceh-13): WBPaper00003508
- ceh-16 (Homeobox protein engrailed-like ceh-16): WBPaper00040986; WBPaper00024903
- lon-3 (Cuticle collagen lon-3): WBPaper00005272
- hbl-1 (C2H2-type domain-containing protein;Hunchback-like protein): WBPaper00003392
- lin-22 (Helix-loop-helix protein lin-22): WBPaper00053295
- nhr-168 (Nuclear Hormone Receptor family): WBPaper00005281
- mab-5 (Homeobox protein mab-5): uncertain, WBPaper00001639
- rnt-1 (Runt-related transcription factor rnt-1): WBPaper00026868

Structure: H2R
Seam hyopdermal cell, postemb. blast cell, L1 deirid socket
Identifier: WBbt:0004763
Parent terms: is a seam cell; is a embryonic cell; is a H cell
